Organism: Homo sapiens
Source: Enrichr library GTEx Tissues V8 2023
Set type: genes expressed above or below average in a tissue or tissue sample
Resource: https://gtexportal.org/home/

Up-regulated or higher (100):
ARHGAP11B BEX5 BHLHA9 C1orf216 C1QL3 C2orf80 CA11 CABP1 CALM1 CALM3 CAMK2A CAMK2N1 CBLN2 CCDC85A CCK CHN1 COPS9 CREG2 CSPG5 CT45A2 CT45A7 CTNNA2 DLGAP1 DLX1 DOK6
DPF1 EIF4E1B ENC1 ERC2 FAM163B FAM171B FAM81A FDX2 FGF13 FXYD7 GABRA2 GAD1 GAP43 GDAP1L1 GNG3 GPM6A GPR26 GRIN3A HPCAL4 HSD11B1L HTR1A IDS KCNC2 KCTD16 LAGE3
LHX2 LIX1 LMO4 LRRC3B MAP2 MAPK10 MPPED1 MT3 NANOS3 NKAIN3 NOX3 NPM2 NPTXR NR2E1 NRG3 NRSN1 NXPH2 OLFM1 P2RY12 PACSIN1 PDXP PDZD4 PFN2 PHF24 PIN1
PPP4R4 PRKCB PRSS35 RAB6B RAPGEF4 RGS4 RNF182 SCG3 SERF1A SERPINI1 SHC3 SLC39A12 SSTR4 STK32C SYN2 TAGLN3 TFPT TMEM132D TTC9B USP17L15 VAMP2 VSNL1 VSTM2A WSB2 YWHAH

Set: Brain - Anterior Cingulate Cortex (BA24) Male 30-39
